B-lymphoblastic leukemia/lymphoma
Homo sapiens, Rat Genome Database disease ontology annotations

A B-cell acute lymphoblastic leukemia that is characterized by the presence of too many B-cell lymphoblasts in the blood and bone marrow.

Identifier: DOID:0080630
Synonyms: acute pre-B-cell leukemia; B-ALL; B-cell leukemia; B-cell leukemias; B-cell lymphocytic leukemia; B-cell lymphocytic leukemias
Parent terms: is a B-cell acute lymphoblastic leukemia; is a B-cell lymphoma
Child terms with annotated genes: childhood B-cell acute lymphoblastic leukemia (1); B-lymphoblastic leukemia/lymphoma with BCR-ABL1 (1); B-lymphoblastic leukemia/lymphoma MLL rearranged (1); B-lymphoblastic leukemia/lymphoma with ETV6-RUNX1 (3); B-Cell Chronic Lymphocytic Leukemia (70)
Evidence codes: EXP inferred from experiment; IAGP association of genotype and phenotype; IDA direct assay; IEP expression pattern; IMP mutant phenotype; ISO sequence orthology

Genes annotated directly (45):
- STAT3 (signal transducer and activator of transcription 3): EXP from CTD PMID:19796711
- AKR1C3 (aldo-keto reductase family 1 member C3): treatment, IDA PMID:26116659
- CCN2 (cellular communication network factor 2): EXP from CTD PMID:24154679
- IRF4 (interferon regulatory factor 4): ISO PMID:20585039; ISO PMID:21818355; ISO PMID:25006123
- FH (fumarate hydratase): IAGP from ClinVar PMID:25741868
- CYP3A5 (cytochrome P450 family 3 subfamily A member 5): treatment, IAGP PMID:21225912
- DUX4 (double homeobox 4): EXP from CTD PMID:27019113
- RUNX1 (RUNX family transcription factor 1): EXP from CTD PMID:15217836 | onset, IAGP PMID:21822204
- SUFU (SUFU negative regulator of hedgehog signaling): IAGP from ClinVar PMID:25741868
- NF1 (neurofibromin 1): IAGP from ClinVar PMID:17576681
- CCND1 (cyclin D1): ISO PMID:23169640
- IDO1 (indoleamine 2,3-dioxygenase 1): EXP from CTD PMID:35687267
- WT1 (WT1 transcription factor): IAGP from ClinVar PMID:12640141
- BCR (BCR activator of RhoGEF and GTPase): ISO PMID:9310467
- IKZF1 (IKAROS family zinc finger 1): EXP from CTD PMID:24141364 | disease progression, IAGP PMID:22699455
- PAX5 (paired box 5): EXP from CTD PMID:24013638
- BRD2 (bromodomain containing 2): IMP PMID:14563639
- TNFSF8 (TNF superfamily member 8): EXP from CTD PMID:9058727
- ATF7IP (activating transcription factor 7 interacting protein): EXP from CTD PMID:24413735
- ABL1 (ABL proto-oncogene 1, non-receptor tyrosine kinase): treatment, IMP PMID:21481795
- F3 (coagulation factor III, tissue factor): treatment, IDA PMID:19874310
- TCF3 (transcription factor 3): EXP from CTD PMID:19246562
- TP53 (tumor protein p53): disease progression, IAGP PMID:22699455
- ERCC4 (ERCC excision repair 4, endonuclease catalytic subunit): IAGP from ClinVar PMID:23623386
- ETV6 (ETS variant transcription factor 6): EXP from CTD PMID:15217836
- TDO2 (tryptophan 2,3-dioxygenase): EXP from CTD PMID:35687267
- GATA3 (GATA binding protein 3): EXP from CTD PMID:24141364
- BCL2L1 (BCL2 like 1): severity, ISO PMID:18216295
- CRLF2 (cytokine receptor like factor 2): EXP from CTD PMID:24141364
- IL5 (interleukin 5): ISO PMID:15368290
- CDKN2A (cyclin dependent kinase inhibitor 2A): ISO PMID:21622646 | susceptibility, IAGP PMID:26104880 | treatment, ISO PMID:16618932
- RB1 (RB transcriptional corepressor 1): IAGP from ClinVar PMID:25741868
- TFPI (tissue factor pathway inhibitor): treatment, IDA PMID:19874310
- F13A1 (coagulation factor XIII A chain): IEP PMID:16894461
- IRF8 (interferon regulatory factor 8): ISO PMID:20585039
- STK11 (serine/threonine kinase 11): IAGP from ClinVar PMID:25741868
- MGA (MAX dimerization protein MGA): EXP from CTD PMID:24413735
- FLT3 (fms related receptor tyrosine kinase 3): IEP PMID:8562934
- STAT5A (signal transducer and activator of transcription 5A): IEP PMID:27018255
- ISX (intestine specific homeobox): EXP from CTD PMID:35687267
- AHR (aryl hydrocarbon receptor): EXP from CTD PMID:35687267
- MYC (MYC proto-oncogene, bHLH transcription factor): ISO PMID:22120021
- PDGFRA (platelet derived growth factor receptor alpha): treatment, ISO PMID:22447844
- MYB (MYB proto-oncogene, transcription factor): disease progression, IEP PMID:21853052
- TNFSF13 (TNF superfamily member 13): IMP PMID:15488762

Further genes annotated to more specific terms (69):
- ABCG2 (ATP binding cassette subfamily G member 2 (JR blood group))
- ACOXL (acyl-CoA oxidase like)
- AICDA (activation induced cytidine deaminase)
- APOE (apolipoprotein E)
- ATM (ATM serine/threonine kinase)
- BCL11A (BCL11 transcription factor A)
- BCL2 (BCL2 apoptosis regulator)
- BMF (Bcl2 modifying factor)
- BMPR1A (bone morphogenetic protein receptor type 1A)
- BTK (Bruton tyrosine kinase)
- C11orf21 (chromosome 11 open reading frame 21)
- CBL (Cbl proto-oncogene)
- CCDC50 (coiled-coil domain containing 50)
- CD40 (CD40 molecule)
- CD40LG (CD40 ligand)
- CD5 (CD5 molecule)
- CD79B (CD79b molecule)
- CD86 (CD86 molecule)
- CDKN2B-AS1 (CDKN2B and CDKN2A antisense cis and trans regulatory RNA 1)
- CPEB1 (cytoplasmic polyadenylation element binding protein 1)
- CTLA4 (cytotoxic T-lymphocyte associated protein 4)
- DKC1 (dyskerin pseudouridine synthase 1)
- DNMT3B (DNA methyltransferase 3 beta)
- ERCC2 (ERCC excision repair 2, TFIIH core complex helicase subunit)
- FARP2 (FERM, ARH/RhoGEF and pleckstrin domain protein 2)
- FAS (Fas cell surface death receptor)
- GNAS (GNAS complex locus)
- ICAM1 (intercellular adhesion molecule 1)
- IFNG (interferon gamma)
- IGHV3-21 (immunoglobulin heavy variable 3-21)
- IL10 (interleukin 10)
- IL19 (interleukin 19)
- IL1A (interleukin 1 alpha)
- IL1B (interleukin 1 beta)
- IL1RN (interleukin 1 receptor antagonist)
- IL6 (interleukin 6)
- ITGA4 (integrin subunit alpha 4)
- KLRC4 (killer cell lectin like receptor C4)
- LEF1 (lymphoid enhancer binding factor 1)
- LILRA4 (leukocyte immunoglobulin like receptor A4)
- MIR143 (microRNA 143)
- MIR145 (microRNA 145)
- MS4A1 (membrane spanning 4-domains A1)
- MSH6 (mutS homolog 6)
- MTHFR (methylenetetrahydrofolate reductase)
- P2RX7 (purinergic receptor P2X 7)
- PALB2 (partner and localizer of BRCA2)
- PECAM1 (platelet and endothelial cell adhesion molecule 1)
- PLCG2 (phospholipase C gamma 2)
- PMAIP1 (phorbol-12-myristate-13-acetate-induced protein 1)
- POLB (DNA polymerase beta)
- PPP2R5C (protein phosphatase 2 regulatory subunit B'gamma)
- PRAME (PRAME nuclear receptor transcriptional regulator)
- PRKD2 (protein kinase D2)
- PTGS2 (prostaglandin-endoperoxide synthase 2)
- QPCT (glutaminyl-peptide cyclotransferase)
- RBL2 (RB transcriptional corepressor like 2)
- SF3B1 (splicing factor 3b subunit 1)
- SP140 (SP140 nuclear body protein)
- TERT (telomerase reverse transcriptase)
- TFRC (transferrin receptor)
- THBD (thrombomodulin)
- TNF (tumor necrosis factor)
- TNFRSF10A (TNF receptor superfamily member 10a)
- TNFRSF11A (TNF receptor superfamily member 11a)
- TNFSF11 (TNF superfamily member 11)
- TOPBP1 (DNA topoisomerase II binding protein 1)
- VDR (vitamin D receptor)
- XRCC1 (X-ray repair cross complementing 1)
